Organism: Nakaseomyces glabratus CBS 138
Source: Gene Ontology annotations
Aspect: molecular function
Evidence codes: IEA electronic annotation

Genes annotated directly (1):
- CAGL0G03201g: enables, IEA

GO term: flavin reductase (NADH) activity
Catalysis of the reaction: a reduced flavin + NAD+ = an oxidized flavin + 2 H+ + NADH.
Identifier: GO:0036382
Parent terms: is a oxidoreductase activity, acting on the CH-NH group of donors, NAD or NADP as acceptor
